GO term: embryonic viscerocranium morphogenesis
Species: Rattus norvegicus
Database: Gene Ontology annotations
Description: The process in which the anatomical structures of the viscerocranium are generated and organized during the embryonic phase. The viscerocranium is the part of the skull comprising the facial bones.
Identifier: GO:0048703
Synonyms: embryonic pharyngeal skeleton morphogenesis
Parent terms: is a embryonic morphogenesis; part of embryonic cranial skeleton morphogenesis
Aspect: biological process
Evidence codes: IEA electronic annotation; ISO sequence orthology; ISS sequence or structural similarity

Genes annotated directly (3):
- Lhx1 (LIM homeobox 1): involved in, ISS; IEA; ISO
- Tbx1 (T-box transcription factor 1): involved in, ISO
- Mthfd1l (methylenetetrahydrofolate dehydrogenase (NADP+ dependent) 1-like): involved in, ISO

Genes annotated directly: acts upstream of or within, ISO (7):
Ndst1, Nipbl, Hoxa2, Mef2c, Rdh10, Chst11, Foxc2
